Organism: Homo sapiens
Source: ChEA3 tissue library, hematopoietic
Content: genes co-expressed with the factor in samples of this tissue

Co-expressed genes (300):
TRAJ11, TRAV16, MEIKIN, AXIN2, TRBV7-9, FBXL16, RP4-799G3.1, TMEM256P2, ICOS, RPL5P2, ENPP7P6, CEACAMP3, CYP2F1, PGGT1BP1, TTLL1, TRBJ2-3, RP11-564A8.8, IL7R, RCBTB2, RP11-59H7.1, MAGOHB, MPZL3, AC006539.6, CPSF4L, ZNF8,
RPAP1, PLCL2, TAF2, EIF4EP1, SEPTIN7P9, MUC20P1, TGFA, SLF2, RP11-548K12.12, STK17B, SPINT3, MAP2K6, DCAF16, CD3D, TCF7, GOLGB1, PASK, SETP16, AC000095.12, ARRDC3, ACTL6A, PLN, BTG1, RP3-468K18.5, TRBC2,
SYCP2L, POMK, TC2N, TTC39C, RP4-777O23.3, TUT4, MED30, NELL2, TRAT1, PTTG1P1, ETS1, TRAC, CD5, ZNF273, PDGFB, SLC41A1, AC009487.6, SLC6A12, SPOCK2, CLEC2D, ELL, ATOSA, NR1D2, HAPSTR1, CD8A,
CHMP7, AC079150.2, PIK3IP1, RP11-717K11.2, EEIG1, DNAJC21, ZFP36L2, ATF7IP, SYNJ1, ASB8, DGKQ, REEP3, PCED1B, GABARAPL1, SYNE2, TRBV5-6, SOD2, RP11-548N1.1, NF1P7, FYTTD1, CTB-20D2.1, DUSP2, RBM44, RORA, RWDD4,
TRBJ2-7, BCL2, CHRM4, COA1, SORL1, FABP5P11, ATP5MC2P3, DNAAF9, UBQLNL, H3P36, IL32, ALG1L11P, ARHGEF3, RORC, GNG2, AC009238.6, CD3E, PTPN4, RP11-75L1.2, TMEM170A, TRAV26-1, SBDS, CYLD, N4BP1, ASAH1,
TRBJ1-1, BECN1, LRP10, TNRC6C, RCAN3, RPS17P13, RP11-347H15.3, DIRC3, AKAP13, SETD4, ZNF331, PARD3B, SLC25A45, TNF, PDE3B, PSMC1P11, DUSP8, PLA2G5, TRBC1, CCDC83, SNRPA1, TRBV5-1, ATM, CCL4, TRBV2,
MYBL1, TRAV19, SYNJ2BP, MTO1, RNF157, MYO5A, TRBV11-3, ZNF518B, TRAV41, TRBV11-1, DGAT2, DNAH6, SLC7A6, TRAJ36, SMG1P1, LRRC40, GIMAP5, RP11-606P2.1, MAL, PTP4A1, TRAV1-1, RP11-361M10.4, TNFAIP3, CD8B, GZMH,
TRBV29-1, TRAV12-1, RP11-144O23.22, RP3-452M16.1, RBM17, LSM12P1, EIF1AX, CTBS, TRAJ30, TRAJ22, DTNB, HPCAL4, MEAF6, FYB1, TAMALIN, SMKR1, TRAJ44, HNRNPH3, TRAV40, ZNF831, TRAV21, FAM76A, CELA1, CD247, ZDHHC11B,
ITPKB, TNFSF14, FAM153B, DDX6, XCL2, TPD52L2, DHX34, BTF3P10, CTD-2616J11.15, TRBV19, PRRC2C, DUXAP5, STK4, RALGAPB, GABRR1, PAG1, DIS3, GTF2B, ISL2, PGBD4P1, LEF1, TBX21, RP13-93L13.1, FRMD8, BEST4,
CDKN1B, RP11-392O18.2, ITK, SPATS2, GS1-115M3.4, ATP6V0E1P4, CTD-2021A8.3, SH2D1A, MYBPC3, GON4L, PDS5B, NPC1, AL078584.1, CNST, GZMA, PDCD4, BCL9L, CASKIN2, CCDC92B, E2F3P1, P2RY8, KRT18P59, TRBV6-1, TRBV3-1, CEP95,
ATP11B, CHMP1B, ARL4C, ASB16, LCP2, CYTH1, ACSL4, PTGES3P1, TRBV5-4, TRAJ50, OXCT2P1, RRN3P2, NEK10, TRAV5, SEMA4D, TRAV12-2, RP11-388K12.3, EDAR, CTA-125H2.3, RP11-42D20.1, CPT1C, CD7, TRAV13-1, AFF4, TRAV8-1,
LTB, TRAV10, TCEAL1, TCEANC, TRAJ48, SCML4, CAMK4, ADD3, GCNT4, LGALS3BP, PGAP2, ANXA11, C20orf144, REPS1, B2M, TRAV13-2, AC073333.1, TRBV24-1, INPP4A, TNFRSF10A, RP11-822E23.6, SMG1P4, AKNA, TCF20, CD2

Transcription factor: BCL11B (BCL11 transcription factor B)
